Collecting duct transient cell, Kidney
Mus musculus, CellMarker 2.0

Cell Ontology: CL:1001225
Papers: Single-cell transcriptomics of the mouse kidney reveals potential cellular targets of kidney disease. Science (New York, N.Y.) 2018 (PMID 29622724)
Tissue: Kidney
Condition: normal

Marker genes (32):
- Aco2 (aconitase 2, mitochondrial): single-cell sequencing (PMID 29622724)
- Atp5f1a (ATP synthase F1 subunit alpha): single-cell sequencing (PMID 29622724)
- Ca12 (carbonic anhydrase 12): single-cell sequencing (PMID 29622724)
- Cdc42bpb (CDC42 binding protein kinase beta): single-cell sequencing (PMID 29622724)
- Chd4 (chromodomain helicase DNA binding protein 4): single-cell sequencing (PMID 29622724)
- Clcnkb (chloride channel, voltage-sensitive Kb): single-cell sequencing (PMID 29622724)
- Col18a1 (collagen, type XVIII, alpha 1): single-cell sequencing (PMID 29622724)
- Ctnnb1 (catenin beta 1): single-cell sequencing (PMID 29622724)
- Cttn (cortactin): single-cell sequencing (PMID 29622724)
- Ddx6 (DEAD-box helicase 6): single-cell sequencing (PMID 29622724)
- Enpp5 (ectonucleotide pyrophosphatase/phosphodiesterase 5): single-cell sequencing (PMID 29622724)
- Gclc (glutamate-cysteine ligase, catalytic subunit): single-cell sequencing (PMID 29622724)
- Hepacam2 (HEPACAM family member 2): single-cell sequencing (PMID 29622724)
- Insrr (insulin receptor-related receptor): single-cell sequencing (PMID 29622724)
- Itgav (integrin alpha V): single-cell sequencing (PMID 29622724)
- Laptm4b (lysosomal-associated protein transmembrane 4B): single-cell sequencing (PMID 29622724)
- Mprip (myosin phosphatase Rho interacting protein): single-cell sequencing (PMID 29622724)
- Ogdh (oxoglutarate (alpha-ketoglutarate) dehydrogenase (lipoamide)): single-cell sequencing (PMID 29622724)
- Parm1 (prostate androgen-regulated mucin-like protein 1): single-cell sequencing (PMID 29622724)
- Pip4k2c (phosphatidylinositol-5-phosphate 4-kinase, type II, gamma): single-cell sequencing (PMID 29622724)
- Rhbg (Rh family B glycoprotein): single-cell sequencing (PMID 29622724)
- Rpn1 (ribophorin I): single-cell sequencing (PMID 29622724)
- Sdha (succinate dehydrogenase complex, subunit A, flavoprotein (Fp)): single-cell sequencing (PMID 29622724)
- Sec23b (SEC23 homolog B, COPII coat complex component): single-cell sequencing (PMID 29622724)
- Slc26a4 (solute carrier family 26, member 4): single-cell sequencing (PMID 29622724)
- Slc43a2 (solute carrier family 43, member 2): single-cell sequencing (PMID 29622724)
- Smpd1 (sphingomyelin phosphodiesterase 1, acid lysosomal): single-cell sequencing (PMID 29622724)
- Sox4 (SRY (sex determining region Y)-box 4): single-cell sequencing (PMID 29622724)
- St14 (suppression of tumorigenicity 14 (colon carcinoma)): single-cell sequencing (PMID 29622724)
- Syt7 (synaptotagmin VII): single-cell sequencing (PMID 29622724)
- Tmem117 (transmembrane protein 117): single-cell sequencing (PMID 29622724)
- Tmem50b (transmembrane protein 50B): single-cell sequencing (PMID 29622724)
